Organism: Canis lupus familiaris
Source: Gene Ontology annotations
Aspect: biological process
Evidence codes: IBA biological aspect of ancestor; IEA electronic annotation

Genes annotated directly (2):
- LEP (leptin): involved in, IBA; IEA
- SLC2A1 (solute carrier family 2 member 1): involved in, IBA; IEA

Genes annotated directly: involved in, IEA (17):
- CITED1 (Cbp/p300 interacting transactivator with Glu/Asp rich carboxy-terminal domain 1)
- CRY1 (cryptochrome circadian regulator 1)
- CRY2 (cryptochrome circadian regulator 2)
- EGR1
- GHRHR (growth hormone releasing hormone receptor)
- INPP5K (inositol polyphosphate-5-phosphatase K)
- IRS1
- KCNQ1 (potassium voltage-gated channel subfamily Q member 1)
- MEAK7 (MTOR associated protein, eak-7 homolog)
- OGT (O-linked N-acetylglucosamine (GlcNAc) transferase)
- PCK1 (phosphoenolpyruvate carboxykinase 1)
- SESN3 (sestrin 3)
- SORT1 (sortilin 1)
- TRPV4 (transient receptor potential cation channel subfamily V member 4)
- TSC1 (TSC complex subunit 1)
- ZBED3 (zinc finger BED-type containing 3)
- ZBTB7B (zinc finger and BTB domain containing 7B)

Further genes annotated to more specific terms (74):
- AKT3 (AKT serine/threonine kinase 3)
- APC (APC regulator of WNT signaling pathway)
- APPL1 (adaptor protein, phosphotyrosine interacting with PH domain and leucine zipper 1)
- BGLAP (bone gamma-carboxyglutamate protein)
- C2CD5 (C2 calcium dependent domain containing 5)
- CAPN10 (calpain 10)
- CAV2 (caveolin 2)
- DENND4C (DENN domain containing 4C)
- DNAI1 (dynein axonemal intermediate chain 1)
- EPRS1 (glutamyl-prolyl-tRNA synthetase 1)
- FER (FER tyrosine kinase)
- FOXC2 (forkhead box C2)
- FOXO1 (forkhead box O1)
- FOXO4 (forkhead box O4)
- GOT1 (glutamic-oxaloacetic transaminase 1)
- GPLD1 (glycosylphosphatidylinositol specific phospholipase D1)
- GRB10 (growth factor receptor bound protein 10)
- GRB14 (growth factor receptor bound protein 14)
- GSK3A (glycogen synthase kinase 3 alpha)
- GSK3B (glycogen synthase kinase 3 beta)
- HRAS (HRas proto-oncogene, GTPase)
- IGF1R
- INHBB (inhibin subunit beta B)
- INS
- INSIG1
- INSIG2
- INSR
- INSRR
- IRS2
- IRS4
- LOC100856339 (phosphatidylinositol 3-kinase regulatory subunit gamma)
- LPIN1 (lipin 1)
- LPIN2 (lipin 2)
- LPIN3 (lipin 3)
- MAPK1 (mitogen-activated protein kinase 1)
- MTCL2 (microtubule crosslinking factor 2)
- MTOR (mechanistic target of rapamycin kinase)
- NDEL1 (nudE neurodevelopment protein 1 like 1)
- OTOP1 (otopetrin 1)
- PARP1 (poly(ADP-ribose) polymerase 1)
- PCK2 (phosphoenolpyruvate carboxykinase 2, mitochondrial)
- PDK2 (pyruvate dehydrogenase kinase 2)
- PDK4 (pyruvate dehydrogenase kinase 4)
- PDPK1 (3-phosphoinositide dependent protein kinase 1)
- PIK3R1 (phosphoinositide-3-kinase regulatory subunit 1)
- PIK3R2 (phosphoinositide-3-kinase regulatory subunit 2)
- PKLR (pyruvate kinase L/R)
- PKM (pyruvate kinase M1/2)
- POU4F2 (POU class 4 homeobox 2)
- PPARG (peroxisome proliferator activated receptor gamma)
- PRKCI (protein kinase C iota)
- PRKCZ (protein kinase C zeta)
- RAB10 (RAB10, member RAS oncogene family)
- RAB13 (RAB13, member RAS oncogene family)
- RAB31 (RAB31, member RAS oncogene family)
- RAB8A (RAB8A, member RAS oncogene family)
- RAF1 (Raf-1 proto-oncogene, serine/threonine kinase)
- RARRES2 (retinoic acid receptor responder 2)
- RPS6KB1 (ribosomal protein S6 kinase B1)
- SHC1 (SHC adaptor protein 1)
- SLC25A33 (solute carrier family 25 member 33)
- SLC2A4 (solute carrier family 2 member 4)
- SOCS7 (suppressor of cytokine signaling 7)
- SOS1 (SOS Ras/Rac guanine nucleotide exchange factor 1)
- SOS2 (SOS Ras/Rho guanine nucleotide exchange factor 2)
- STXBP4 (syntaxin binding protein 4)
- SYAP1 (synapse associated protein 1)
- TBC1D4 (TBC1 domain family member 4)
- TRARG1 (trafficking regulator of GLUT4 (SLC2A4) 1)
- TRIB3 (tribbles pseudokinase 3)
- USF1 (upstream transcription factor 1)
- ZDHHC7 (zinc finger DHHC-type palmitoyltransferase 7)
- ZFP36L1 (ZFP36 ring finger protein like 1)
- ZNF106 (zinc finger protein 106)

GO term: response to insulin
Any process that results in a change in state or activity of a cell or an organism (in terms of movement, secretion, enzyme production, gene expression, etc.) as a result of an insulin stimulus. Insulin is a polypeptide hormone produced by the islets of Langerhans of the pancreas in mammals, and by the homologous organs of other organisms.
Identifier: GO:0032868
Synonyms: response to insulin stimulus
Parent terms: is a response to peptide hormone
Child terms with annotated genes: cellular response to insulin stimulus (77)
